Organism: Homo sapiens
Source: TransmiR v3, ChIP-seq

Level 1: binding at a predicted promoter (261):
hsa-mir-6077, hsa-mir-10397, hsa-mir-24-2, hsa-mir-4485, hsa-mir-345, hsa-mir-6510, hsa-mir-3661, hsa-mir-4516, hsa-mir-570, hsa-mir-639, hsa-mir-6073, hsa-mir-670, hsa-mir-4522, hsa-mir-6757, hsa-mir-4999, hsa-mir-6717, hsa-mir-4322, hsa-mir-3678, hsa-mir-606, hsa-mir-4800, hsa-mir-190a, hsa-mir-4477a, hsa-mir-12132, hsa-mir-4678, hsa-mir-4783,
hsa-mir-129-2, hsa-mir-6842, hsa-mir-1184-2, hsa-mir-4287, hsa-mir-3649, hsa-mir-5188, hsa-mir-320b-1, hsa-mir-1184-1, hsa-mir-5087, hsa-mir-1199, hsa-mir-663a, hsa-mir-3648-2, hsa-mir-10399, hsa-mir-548v, hsa-mir-10398, hsa-mir-10393, hsa-mir-8485, hsa-mir-1302-10, hsa-mir-6724-4, hsa-mir-3183, hsa-mir-6730, hsa-mir-1843, hsa-mir-4757, hsa-mir-6860, hsa-mir-4530,
hsa-mir-4486, hsa-mir-3622a, hsa-mir-6872, hsa-mir-1302-2, hsa-mir-4716, hsa-mir-3184, hsa-let-7a-3, hsa-mir-12118, hsa-mir-5093, hsa-mir-657, hsa-mir-3908, hsa-mir-4256, hsa-mir-335, hsa-mir-4466, hsa-mir-563, hsa-mir-4669, hsa-mir-7-3, hsa-mir-9718, hsa-mir-219a-1, hsa-mir-200c, hsa-mir-421, hsa-mir-132, hsa-mir-149, hsa-mir-8076, hsa-mir-6529,
hsa-mir-4793, hsa-mir-34a, hsa-mir-12115, hsa-mir-342, hsa-mir-548f-5, hsa-mir-3199-1, hsa-mir-3648-1, hsa-mir-150, hsa-mir-125b-2, hsa-mir-10401, hsa-mir-5186, hsa-mir-4754, hsa-mir-4795, hsa-mir-4763, hsa-mir-9851, hsa-mir-4638, hsa-mir-4425, hsa-mir-3913-2, hsa-mir-4674, hsa-mir-548ak, hsa-mir-12133, hsa-mir-3134, hsa-mir-9903, hsa-mir-3190, hsa-mir-497,
hsa-mir-1976, hsa-mir-197, hsa-mir-12114, hsa-mir-3674, hsa-mir-4637, hsa-mir-8085, hsa-mir-7155, hsa-mir-3180-3, hsa-mir-99a, hsa-mir-4734, hsa-mir-3613, hsa-mir-4746, hsa-mir-12129, hsa-mir-6131, hsa-mir-3180-5, hsa-mir-3188, hsa-mir-1913, hsa-mir-5684, hsa-mir-4758, hsa-mir-1910, hsa-mir-12127, hsa-mir-1250, hsa-mir-6770-2, hsa-mir-3975, hsa-mir-9898,
hsa-mir-8078, hsa-mir-26b, hsa-mir-23a, hsa-mir-1225, hsa-mir-6724-1, hsa-mir-4683, hsa-mir-4737, hsa-mir-4767, hsa-mir-6724-3, hsa-mir-6511a-2, hsa-mir-3195, hsa-mir-12117, hsa-mir-1538, hsa-mir-5189, hsa-mir-3180-1, hsa-mir-1302-3, hsa-mir-486-1, hsa-let-7c, hsa-mir-3928, hsa-mir-27a, hsa-mir-938, hsa-mir-4712, hsa-mir-3927, hsa-mir-21, hsa-mir-3919,
hsa-mir-10522, hsa-mir-6720, hsa-mir-5696, hsa-let-7b, hsa-mir-6794, hsa-mir-6777, hsa-mir-1206, hsa-mir-5703, hsa-mir-374a, hsa-mir-4278, hsa-mir-10396a, hsa-mir-3960, hsa-mir-4660, hsa-mir-3187, hsa-mir-5692c-2, hsa-mir-1184-3, hsa-mir-6726, hsa-mir-1234, hsa-mir-3619, hsa-mir-3180-4, hsa-mir-3915, hsa-mir-212, hsa-mir-615, hsa-mir-4726, hsa-mir-15a,
hsa-mir-3196, hsa-mir-141, hsa-mir-6129, hsa-mir-1302-9, hsa-mir-3913-1, hsa-mir-1252, hsa-mir-5004, hsa-mir-1179, hsa-mir-195, hsa-mir-564, hsa-mir-4673, hsa-mir-4645, hsa-mir-146b, hsa-mir-8089, hsa-mir-330, hsa-mir-6787, hsa-mir-5698, hsa-mir-7112, hsa-mir-210, hsa-mir-3180-2, hsa-mir-11401, hsa-mir-12122, hsa-mir-8075, hsa-mir-3650, hsa-mir-596,
hsa-mir-10525, hsa-mir-422a, hsa-mir-3124, hsa-mir-10395, hsa-mir-12121, hsa-mir-6089-1, hsa-mir-4520-2, hsa-mir-16-1, hsa-mir-1249, hsa-mir-196b, hsa-mir-3159, hsa-mir-198, hsa-mir-4714, hsa-mir-10392, hsa-mir-12130, hsa-mir-551a, hsa-mir-26a-2, hsa-mir-604, hsa-mir-3126, hsa-mir-1207, hsa-mir-9986, hsa-mir-1271, hsa-mir-7-2, hsa-mir-3197, hsa-mir-4508,
hsa-mir-545, hsa-mir-4802, hsa-mir-12136, hsa-mir-1285-2, hsa-mir-3143, hsa-mir-6815, hsa-mir-10396b, hsa-mir-12119, hsa-mir-10523, hsa-mir-12128, hsa-mir-3178, hsa-mir-4514, hsa-mir-6859-2, hsa-mir-4442, hsa-mir-6724-2, hsa-mir-33b, hsa-mir-1229, hsa-mir-10394, hsa-mir-4284, hsa-mir-6090, hsa-mir-2861, hsa-mir-9899, hsa-mir-374b, hsa-mir-4794, hsa-mir-1205,
hsa-mir-4285, hsa-mir-338, hsa-mir-6880, hsa-mir-6821, hsa-mir-568, hsa-mir-635, hsa-mir-5693, hsa-mir-4503, hsa-mir-10400, hsa-mir-3200, hsa-mir-4710

Level 2: binding at a promoter supported by high-throughput data (730):
hsa-mir-6743, hsa-mir-6866, hsa-mir-607, hsa-mir-4750, hsa-mir-1537, hsa-mir-6846, hsa-mir-6770-3, hsa-mir-502, hsa-mir-16-2, hsa-mir-4744, hsa-mir-1180, hsa-mir-3165, hsa-mir-6513, hsa-mir-6728, hsa-mir-6742, hsa-mir-4769, hsa-mir-1293, hsa-mir-4263, hsa-mir-5187, hsa-mir-548aw, hsa-mir-6745, hsa-mir-6884, hsa-mir-548al, hsa-mir-3155a, hsa-mir-140,
hsa-mir-6783, hsa-mir-580, hsa-mir-301b, hsa-mir-1285-1, hsa-mir-6785, hsa-mir-1227, hsa-mir-6721, hsa-mir-4482, hsa-mir-1469, hsa-mir-661, hsa-mir-4681, hsa-mir-6125, hsa-mir-4706, hsa-mir-6780a, hsa-mir-1291, hsa-mir-6766, hsa-mir-6803, hsa-mir-4761, hsa-mir-5585, hsa-mir-1238, hsa-mir-6509, hsa-mir-3909, hsa-mir-4648, hsa-mir-1302-4, hsa-mir-548am,
hsa-mir-1273c, hsa-mir-3610, hsa-mir-6756, hsa-mir-4292, hsa-mir-4315-2, hsa-mir-6758, hsa-mir-500a, hsa-mir-576, hsa-mir-6820, hsa-mir-22, hsa-mir-711, hsa-mir-4467, hsa-mir-6894, hsa-mir-3116-1, hsa-mir-4296, hsa-mir-4480, hsa-mir-6786, hsa-mir-642a, hsa-mir-339, hsa-mir-8057, hsa-mir-581, hsa-mir-4635, hsa-mir-6749, hsa-mir-6852, hsa-mir-6854,
hsa-mir-1343, hsa-mir-6719, hsa-mir-6847, hsa-mir-588, hsa-mir-32, hsa-mir-644a, hsa-mir-1204, hsa-mir-4779, hsa-mir-4511, hsa-mir-106b, hsa-mir-562, hsa-let-7g, hsa-mir-3162, hsa-mir-4422, hsa-mir-3657, hsa-mir-1292, hsa-mir-1254-1, hsa-mir-320a, hsa-mir-616, hsa-mir-96, hsa-mir-30b, hsa-mir-4440, hsa-mir-3615, hsa-mir-941-5, hsa-mir-5581,
hsa-mir-7114, hsa-mir-6837, hsa-mir-623, hsa-mir-6133, hsa-mir-3120, hsa-mir-3179-4, hsa-mir-6775, hsa-mir-221, hsa-mir-1825, hsa-mir-5688, hsa-mir-8064, hsa-mir-671, hsa-mir-6767, hsa-mir-3163, hsa-mir-1255a, hsa-mir-3064, hsa-mir-4707, hsa-let-7f-2, hsa-mir-548f-3, hsa-mir-24-1, hsa-mir-4797, hsa-mir-3121, hsa-mir-5192, hsa-mir-4742, hsa-mir-320b-2,
hsa-mir-624, hsa-mir-3192, hsa-mir-6874, hsa-mir-361, hsa-mir-191, hsa-mir-4743, hsa-mir-6735, hsa-mir-3680-2, hsa-mir-548ar, hsa-mir-4444-1, hsa-mir-6797, hsa-mir-1914, hsa-mir-548aa-2, hsa-mir-4731, hsa-mir-6075, hsa-mir-4258, hsa-mir-6876, hsa-mir-3161, hsa-let-7f-1, hsa-mir-6878, hsa-mir-4709, hsa-mir-4452, hsa-mir-6716, hsa-mir-6506, hsa-mir-6768,
hsa-mir-93, hsa-mir-3939, hsa-mir-4312, hsa-mir-4640, hsa-mir-5690, hsa-mir-4458, hsa-mir-6822, hsa-mir-4504, hsa-mir-664b, hsa-mir-6778, hsa-mir-181a-1, hsa-mir-6840, hsa-mir-3679, hsa-mir-4748, hsa-mir-4738, hsa-mir-99b, hsa-mir-3690-1, hsa-mir-6772, hsa-mir-30c-2, hsa-mir-7108, hsa-mir-638, hsa-mir-1287, hsa-mir-6081, hsa-mir-2116, hsa-mir-6801,
hsa-mir-5090, hsa-mir-4653, hsa-mir-6734, hsa-mir-4534, hsa-mir-3652, hsa-mir-4473, hsa-mir-18a, hsa-mir-4257, hsa-mir-17, hsa-mir-4434, hsa-mir-4784, hsa-mir-647, hsa-mir-324, hsa-mir-548c, hsa-mir-6770-1, hsa-mir-591, hsa-mir-1281, hsa-mir-151a, hsa-mir-3153, hsa-let-7e, hsa-mir-4306, hsa-mir-601, hsa-mir-542, hsa-mir-637, hsa-mir-548u,
hsa-mir-3138, hsa-mir-1237, hsa-mir-6806, hsa-let-7i, hsa-mir-1294, hsa-mir-548a-3, hsa-mir-423, hsa-mir-6747, hsa-mir-8072, hsa-mir-4642, hsa-mir-3189, hsa-mir-548l, hsa-mir-6888, hsa-mir-193b, hsa-mir-620, hsa-mir-6515, hsa-mir-6813, hsa-mir-3618, hsa-mir-6729, hsa-mir-2277, hsa-mir-378a, hsa-mir-4782, hsa-mir-450a-1, hsa-mir-6818, hsa-mir-103a-2,
hsa-mir-181a-2, hsa-mir-5583-2, hsa-mir-148b, hsa-mir-1304, hsa-mir-3122, hsa-mir-3174, hsa-mir-3160-1, hsa-mir-193a, hsa-mir-6819, hsa-mir-548d-1, hsa-mir-6849, hsa-mir-4730, hsa-mir-7705, hsa-mir-1256, hsa-mir-6834, hsa-mir-5706, hsa-mir-3609, hsa-mir-6886, hsa-mir-621, hsa-mir-1226, hsa-mir-4672, hsa-mir-6804, hsa-mir-558, hsa-mir-4646, hsa-mir-6825,
hsa-mir-600, hsa-mir-4479, hsa-mir-6740, hsa-mir-6779, hsa-mir-1178, hsa-mir-222, hsa-mir-548k, hsa-mir-555, hsa-mir-6843, hsa-mir-660, hsa-mir-6750, hsa-mir-548j, hsa-mir-452, hsa-mir-4676, hsa-mir-6831, hsa-mir-4751, hsa-mir-554, hsa-mir-1288, hsa-mir-6514, hsa-mir-611, hsa-mir-3917, hsa-mir-3666, hsa-let-7a-1, hsa-mir-6893, hsa-mir-4695,
hsa-mir-6817, hsa-mir-6753, hsa-mir-1273d, hsa-mir-3146, hsa-mir-6748, hsa-mir-3164, hsa-mir-1233-1, hsa-mir-3176, hsa-mir-6859-3, hsa-mir-3941, hsa-mir-3620, hsa-mir-6865, hsa-mir-3175, hsa-mir-4722, hsa-mir-25, hsa-mir-95, hsa-mir-648, hsa-mir-6799, hsa-mir-4724, hsa-mir-6836, hsa-mir-5009, hsa-mir-7703, hsa-mir-33a, hsa-mir-4499, hsa-mir-3607,
hsa-mir-553, hsa-mir-3942, hsa-mir-3680-1, hsa-mir-6737, hsa-mir-3133, hsa-mir-29c, hsa-mir-5089, hsa-mir-939, hsa-mir-2276, hsa-mir-6830, hsa-mir-1268b, hsa-mir-3654, hsa-mir-6832, hsa-mir-362, hsa-mir-609, hsa-mir-658, hsa-mir-614, hsa-mir-550a-1, hsa-mir-6754, hsa-mir-5687, hsa-mir-6859-1, hsa-mir-6727, hsa-mir-6516, hsa-mir-548e, hsa-mir-5588,
hsa-mir-3662, hsa-mir-27b, hsa-mir-3691, hsa-mir-6850, hsa-mir-7976, hsa-mir-6739, hsa-mir-4657, hsa-mir-6790, hsa-mir-3136, hsa-mir-3671, hsa-mir-107, hsa-mir-5194, hsa-mir-1306, hsa-mir-6853, hsa-mir-6512, hsa-mir-3658, hsa-mir-6867, hsa-mir-1539, hsa-mir-183, hsa-mir-365a, hsa-mir-941-2, hsa-mir-340, hsa-mir-593, hsa-mir-7-1, hsa-mir-6868,
hsa-mir-4665, hsa-mir-1262, hsa-mir-4474, hsa-mir-3181, hsa-mir-3940, hsa-mir-484, hsa-mir-1284, hsa-mir-503, hsa-mir-876, hsa-mir-941-1, hsa-mir-5094, hsa-mir-4470, hsa-mir-6848, hsa-mir-3978, hsa-mir-4786, hsa-mir-1278, hsa-mir-4525, hsa-mir-4765, hsa-mir-4315-1, hsa-mir-586, hsa-mir-566, hsa-mir-491, hsa-mir-3139, hsa-mir-23b, hsa-mir-933,
hsa-mir-6885, hsa-mir-567, hsa-mir-3137, hsa-mir-4749, hsa-mir-4647, hsa-mir-501, hsa-mir-4489, hsa-mir-4498, hsa-mir-30c-1, hsa-mir-3193, hsa-mir-7157, hsa-mir-4690, hsa-mir-500b, hsa-mir-3692, hsa-mir-1296, hsa-mir-5096, hsa-mir-3656, hsa-mir-579, hsa-mir-3926-1, hsa-mir-877, hsa-mir-378j, hsa-mir-4796, hsa-mir-6844, hsa-mir-6762, hsa-mir-4755,
hsa-mir-15b, hsa-mir-873, hsa-mir-634, hsa-mir-574, hsa-mir-6805, hsa-mir-548at, hsa-mir-6511b-2, hsa-mir-943, hsa-mir-6789, hsa-mir-450b, hsa-mir-6816, hsa-mir-1289-1, hsa-mir-3191, hsa-mir-4762, hsa-mir-6769b, hsa-mir-92b, hsa-mir-4664, hsa-mir-556, hsa-mir-181b-1, hsa-mir-4781, hsa-mir-6741, hsa-mir-6814, hsa-mir-224, hsa-mir-4639, hsa-mir-449a,
hsa-mir-3179-1, hsa-mir-7110, hsa-mir-196a-2, hsa-mir-6796, hsa-mir-6764, hsa-mir-92a-1, hsa-mir-6869, hsa-mir-7161, hsa-mir-3655, hsa-mir-4517, hsa-mir-3199-2, hsa-mir-6882, hsa-mir-6733, hsa-mir-4777, hsa-mir-125a, hsa-mir-6773, hsa-mir-4729, hsa-mir-6800, hsa-mir-499a, hsa-mir-1255b-2, hsa-mir-6771, hsa-mir-6802, hsa-mir-548o-2, hsa-mir-4666a, hsa-mir-101-1,
hsa-mir-450a-2, hsa-mir-3130-2, hsa-mir-4469, hsa-mir-6791, hsa-mir-4655, hsa-mir-3677, hsa-mir-6862-2, hsa-mir-628, hsa-mir-4741, hsa-mir-4721, hsa-mir-4659a, hsa-mir-6124, hsa-mir-760, hsa-mir-4523, hsa-mir-7856, hsa-mir-2909, hsa-mir-3653, hsa-mir-3177, hsa-mir-1301, hsa-mir-6798, hsa-mir-4677, hsa-mir-6781, hsa-mir-548s, hsa-mir-8077, hsa-mir-3936,
hsa-mir-5088, hsa-mir-5095, hsa-mir-4519, hsa-mir-8073, hsa-mir-103a-1, hsa-mir-4775, hsa-mir-6835, hsa-mir-4308, hsa-mir-1276, hsa-mir-4435-1, hsa-mir-937, hsa-mir-188, hsa-mir-6810, hsa-mir-582, hsa-mir-659, hsa-mir-4771-2, hsa-mir-186, hsa-mir-4449, hsa-mir-4644, hsa-mir-4654, hsa-mir-6892, hsa-mir-6861, hsa-mir-4728, hsa-mir-138-1, hsa-mir-629,
hsa-mir-4691, hsa-mir-3150a, hsa-mir-6824, hsa-mir-766, hsa-mir-6732, hsa-mir-1277, hsa-mir-425, hsa-mir-559, hsa-mir-941-3, hsa-mir-5091, hsa-mir-5003, hsa-mir-643, hsa-mir-6875, hsa-mir-4685, hsa-mir-1302-11, hsa-mir-4727, hsa-mir-6084, hsa-mir-4680, hsa-mir-6864, hsa-mir-3912, hsa-mir-6870, hsa-mir-941-4, hsa-mir-6838, hsa-mir-5587, hsa-mir-6070,
hsa-mir-4688, hsa-mir-6776, hsa-mir-6858, hsa-mir-5697, hsa-mir-181b-2, hsa-mir-4427, hsa-mir-940, hsa-mir-4515, hsa-mir-449b, hsa-mir-2467, hsa-mir-3115, hsa-mir-5787, hsa-mir-378d-2, hsa-mir-627, hsa-mir-128-1, hsa-mir-548t, hsa-mir-4326, hsa-mir-3173, hsa-mir-942, hsa-mir-5584, hsa-mir-8063, hsa-mir-4441, hsa-mir-6511b-1, hsa-mir-3605, hsa-mir-6889,
hsa-mir-632, hsa-mir-626, hsa-mir-1244-1, hsa-mir-6759, hsa-mir-365b, hsa-mir-7106, hsa-mir-6839, hsa-let-7d, hsa-mir-4641, hsa-mir-424, hsa-mir-769, hsa-mir-3202-1, hsa-mir-4457, hsa-mir-6826, hsa-mir-1908, hsa-mir-130b, hsa-mir-4260, hsa-mir-744, hsa-mir-625, hsa-mir-3128, hsa-mir-4512, hsa-mir-3135a, hsa-mir-3944, hsa-mir-619, hsa-mir-6752,
hsa-mir-4725, hsa-mir-4435-2, hsa-mir-5695, hsa-mir-7107, hsa-mir-550a-2, hsa-mir-4651, hsa-mir-4459, hsa-mir-4687, hsa-mir-3140, hsa-mir-1181, hsa-mir-4658, hsa-mir-6890, hsa-mir-4438, hsa-mir-4500, hsa-mir-4747, hsa-mir-6807, hsa-mir-922, hsa-mir-320e, hsa-mir-3611, hsa-mir-550a-3, hsa-mir-590, hsa-mir-6769a, hsa-mir-2278, hsa-mir-641, hsa-mir-7974,
hsa-mir-6508, hsa-mir-5582, hsa-mir-6873, hsa-mir-6857, hsa-mir-1307, hsa-mir-5000, hsa-mir-1273f, hsa-mir-4720, hsa-mir-185, hsa-mir-6895, hsa-mir-8055, hsa-mir-2110, hsa-mir-1915, hsa-mir-29b-2, hsa-mir-6855, hsa-mir-7113, hsa-mir-613, hsa-mir-1183, hsa-mir-4424, hsa-mir-7109, hsa-mir-7641-2, hsa-mir-4667, hsa-mir-4768, hsa-mir-6823, hsa-mir-4453,
hsa-mir-139, hsa-mir-19a, hsa-mir-762, hsa-mir-326, hsa-mir-6784, hsa-mir-505, hsa-mir-548n, hsa-mir-4668, hsa-mir-449c, hsa-mir-1233-2, hsa-mir-6079, hsa-mir-4701, hsa-mir-4745, hsa-mir-640, hsa-mir-6851, hsa-mir-6856, hsa-mir-31, hsa-mir-4633, hsa-mir-5010, hsa-mir-664a, hsa-mir-3916, hsa-mir-6501, hsa-mir-761, hsa-mir-301a, hsa-mir-4723,
hsa-mir-612, hsa-mir-652, hsa-mir-8086, hsa-mir-454, hsa-mir-8082, hsa-mir-4295, hsa-mir-589, hsa-mir-636, hsa-mir-3973, hsa-mir-6738, hsa-mir-7150, hsa-mir-7706, hsa-mir-1303, hsa-mir-3684, hsa-mir-19b-1, hsa-mir-1236, hsa-mir-630, hsa-mir-101-2, hsa-mir-597, hsa-mir-6793, hsa-mir-6511a-1, hsa-mir-3651, hsa-mir-5047, hsa-mir-3614, hsa-mir-4448,
hsa-mir-3157, hsa-mir-924, hsa-mir-30e, hsa-mir-8066, hsa-mir-5006, hsa-mir-6751, hsa-mir-7851, hsa-mir-6780b, hsa-mir-28, hsa-mir-6879, hsa-mir-1273g, hsa-mir-4799, hsa-mir-20a, hsa-mir-4700, hsa-mir-6883, hsa-mir-6755, hsa-mir-4663, hsa-mir-3158-1, hsa-mir-1248, hsa-mir-135b, hsa-mir-1290, hsa-mir-4753, hsa-mir-4496, hsa-mir-6862-1, hsa-mir-6827,
hsa-mir-6877, hsa-mir-1243, hsa-mir-98, hsa-mir-30a, hsa-mir-182, hsa-mir-6505, hsa-mir-1322, hsa-mir-6845, hsa-mir-544b, hsa-mir-6833, hsa-mir-5001, hsa-mir-30d, hsa-mir-1228, hsa-mir-6829, hsa-mir-3198-2, hsa-mir-583, hsa-mir-7111, hsa-mir-4733, hsa-mir-6132, hsa-mir-532, hsa-mir-6871, hsa-mir-3127, hsa-mir-4785, hsa-mir-548ac, hsa-mir-548as,
hsa-mir-4804, hsa-mir-4766, hsa-mir-6812, hsa-mir-765, hsa-mir-6736

Transcription factor: LARP7 (La ribonucleoprotein 7, transcriptional regulator)
